Organism: Homo sapiens
Source: Alliance of Genome Resources disease annotations
Evidence codes: IAGP association of genotype and phenotype; IEA electronic annotation

Associated genes (1):
- NEXMIF (neurite extension and migration factor): implicated, IAGP | implicated via orthology, IEA based on Nexmif (Mmu)

Disease: non-syndromic X-linked intellectual disability 98
A non-syndromic X-linked intellectual disability characterized by delayed psychomotor development, poor speech, behavioral abnormalities, poor overall growth, dysmorphic facial features, and often early-onset seizures, with males generally more severely affected than females that has material basis in heterozygous or hemizygous mutation in NEXMIF on chromosome Xq13.3.
Identifier: DOID:0112044
Synonyms: MRX98; NEXMIF-RELATED CONDITION; XLID98; X-linked intellectual developmental disorder 98; X-LINKED INTELLECTUAL DISABILITY, CANTAGREL TYPE; X-linked mental retardation 98
Parent terms: is a non-syndromic X-linked intellectual disability; is a X-linked dominant disease
